Organism: Homo sapiens
Source: miEAA, NPInter mature

microRNAs (5):
- hsa-miR-146a-3p
- hsa-miR-146b-5p
- hsa-miR-186-3p
- hsa-miR-361-3p
- hsa-miR-7153-5p

microRNA set: ZCRB1
